# dorsal motor nucleus of the vagus, left

Organism: Homo sapiens
Source: Harmonizome dataset Allen Brain Atlas Adult Human Brain Tissue Gene Expression Profiles
Set type: tissue
Association: gene-tissue associations by differential expression of gene across tissues
Measurement: gene expression by microarray

High expression (1404):
C16orf82, KCNJ5, IFI27, ADCYAP1, SLC40A1, MYADM, MAB21L2, TAC1, ACTC1, TRMT112, TMEM132E, LPIN1, STAT1, SCN9A, CHP2, FLOT2, GPR176, NPY2R, LDLR, TAGLN2, HERC6, IFIT3, ZC3HAV1, IFI27L2, CRIM1,
ADAMTS9, TMED8, PRLH, TFAP2A, SHC1, TFPI, LSS, PRPH, TUFT1, SLITRK6, ARL8B, PLXNA3, CDH1, LOC100133211, RGMB, FST, ARHGDIA, FLJ12825, S100A4, DDX60L, STARD4, PLK3, PML, PDE5A, L1CAM,
MYOZ3, VCP, ANXA2P1, FLJ30901, RRAS, ABCD1, HOXB3, LRRN3, EEA1, HOXB4, TMEFF2, PARG, MSN, TMIE, AKR1C4, PPM1N, NXPH1, HOXD3, RUNX1, NRP2, ATP7A, WNT5A, CALCRL, NPHS1, EPS8L1,
CBL, RIGI, FADS2, NT5DC2, AQP1, LOC100240735, VEZT, TRPV2, MX1, SKAP1, TRIM21, PLSCR3, CCND3, IFI6, SCUBE1, HOXA2, PTGES, HOXA5, EIF2AK2, ANXA2, HOXB2, SLC50A1, OXR1, APOL6, CPNE3,
FBXL3, P4HA2, SCARA3, PAX8, IL21R, ATMIN, REEP1, TXNRD1, TBXA2R, CRYGD, NUDT3, PRR5, CCDC187, CHRNA7, TMTC3, CDC42, TMEM54, AKR1C1, THBD, GRB10, MGAT4C, CMAHP, OAS3, HCRTR1, SKAP2,
DTX3L, TMEM255B, UNC5D, PARVA, KATNAL1, IDH1, TIRAP, C1S, NFE2, MAMLD1, BATF2, LINC02381, PLXNC1, CRYZ, RSAD2, CLIP3, TUBB2B, APOL2, TRIM58, STX11, GRHL3, MYO7A, STBD1, DHCR7, DBX2,
CYB5R3, SGSM1, PDLIM4, VAT1, TFPI2, ARMH3, SLC41A2, B3GNT8, LGALS1, CAAP1, ISG15, S100A10, NR0B1, CDH2, IL17RD, PROC, S100A6, STON1, FAM174B, PDLIM7, AP1M1, CLCN6, DCAKD, CHRNA3, JUND,
AKAP13, RTBDN, CLIC1, LDHA, ITGA3, MANEAL, OXTR, ANO6, F2RL2, HOXA3, TBX3, AXL, DYNLRB1, LUM, GPN1, DPYSL3, PDZD11, FRMPD1, SAMSN1, TCEAL7, APOBEC3F, PRDM13, RET, MPZL1, KIF21A,
EPDR1, IFI44, CELF6, FADD, SLC16A3, NIBAN2, PMFBP1, C6orf89, DHX34, LSM12, ADCY7, OAS2, PAX8-AS1, POGLUT1, TMEM97, SLC22A13, SERPING1, HOXA4, WNT4, UCHL1, SMG6, PRXL2B, SVIL, IFI44L, FXYD5,
SNX12, AK7, FDPS, AMER1, DNAAF19, HSPB1, DDX60, COG5, LOXL1, SCN7A, USP35, WARS1, MAST2, KLHL14, ANOS1, TEX2, PALM3, NCOA7, GABRQ, SCG2, C17orf107, DNAAF9, LOC728392, CAPZA1, HMBOX1,
ZNF229, ALKAL2, MUC3B, ABCC1, PLEKHO2, IRF9, HIGD2B, USP5, DBH, RRAS2, ACADVL, KLF7, TMEM35A, BTN3A2, DOCK11, IFIT1, ERAP2, SHOC2, SUSD2, PHF11, PRRG4, HMGCS1, PHACTR2, SYNJ2BP, G6PC3,
KIF26B, RAB39A, TRIM36, PARP12, RBAKDN, SLC25A1, GABRE, MASTL, BEND4, GZMB, LOC100128108, PLPP4, CC2D1B, USP11, PHLDA2, PPP1R18, FGD3, MVK, EDNRB, PEA15, TBC1D8, AEBP1, CLIP2, EPB41L3, GLUD1,
MAPK3, SMAD9, PODNL1, GTF2B, CHRFAM7A, PRTG, DOK5, MOB3A, RNF19B, ITIH1, BST2, GASK1A, CDC27, CPEB1, HIF1A, SPPL2C, ESYT1, FIGN, SLC9B2, STMN2, VANGL2, CPAMD8, CD151, ENTREP3, ANK2,
WDR48, PRMT2IP, MDK, L3MBTL1, C1R, GPX3, PYGO2, PCDHA3, OASL, DENND2A, PAFAH1B2, ATP6V0E2-AS1, PLEC, ZFHX3, TTC29, RCCD1, LPA, HSPB9, SLC44A2, PTPRH, PAMR1, RND3, USP18, VAV2, CA5B,
RTL9, LOC100132306, ANXA2P3, BTN3A1, MDFIC, FAM114A1, UCP2, OCRL, XAF1, C4A, CREB3L3, ACTL10, ZFP28, ITGB3, AHNAK2, CLASP1, USP14, LBH, CD276, PARP14, HOXB6, CAP1, KCTD10, NRP1, SLC22A3,
NAV2, BCL2L13, LPAR4, CENPO, NIT2, AVEN, NMB, AIFM2, UBE2L6, C15orf62, MCAM, FAM167A, ZNF471, DNAJC13, CHP1, CHEK1, RSPO4, DYNC1LI1, PLSCR1, TAB2, NXN, ATOSB, SNCG, GFAP, SYN3,
NPR2, CYSTM1, NUB1, DUSP18, AHCYL1, ADPRH, APOBEC3G, N4BP1, PBX3, MLNR, CNST, SDE2, CCL2, TUBB, C10orf105, NKAIN4, GNAS, RB1, ALK, TXLNA, WIPI2, TSG101, CD59, PARP9, ERO1A,
CYB5B, SLIT3, PTGER4, ATP2C1, SLC1A4, TPPP3, AGT, SERPINI2, SCPEP1, ULK4P3, HEATR5A, MX2, APH1B, STAT3, FRZB, GYG1, KLHL1, ERBB2, SLC10A7, MSMO1, APLNR, LCN12, MXRA8, FHIP2B, RTL8C,
RBP1, CGB5, SYT10, RBMS1, IRAK1, DSTN, FAT4, TCTA, STARD3NL, PSME2, TMEM217, TMEM150A, TUBA1C, ADCYAP1R1, TUBB8, AAGAB, ANGPT1, IRF7, TUBB7P, KIF26A, CHAT, GBP3, SEPTIN6, CDS2, PARD3B,
LOC79160, NUTF2, SCRN1, AP3M1, NDFIP1, SAMD9L, ADRA2A, ABCA17P, TMEM267, KLF8, NPRL3, NRAS, AKAP6, SCN3A, OSBP, ASS1, PERP, PRKAG2, CCL19, EDIL3, FYTTD1, SHISA5, ZEB1, PIRT, GNG4,
ZFYVE1, MAN1B1-DT, NAGK, PRUNE2, ZNF558, SCYL2, PSMD13, ANKRD52, F10, SRP14, ADAM21, BHMT2, CFAP144P1, PTPN23, RHOC, NAP1L5, KCTD21, CSNK1G3, ELAVL2, ANKRD50, TMEM255A, LARP1, CAPRIN2, PI4K2A, CRISPLD1,
GOLPH3, GATAD2A, G3BP1, ONECUT1, AK9, FNBP1L, JHY, PGRMC2, SMARCAL1, CFAP20DC, WDR49, HSPB8, FDFT1, DDR2, PYGL, CMTR1, UBE2A, SOD1, ARL6IP1, ARMCX1, TRIM25, PRELID3A, CAPN12, LSM11, PSMB2,
CLDN23, NDNF, FBP1, GPR68, GSTP1, GARIN1B, RAB3GAP2, VMA21, TSPYL4, DKK2, RAB36, FNDC3B, HEY2, CD48, NIPSNAP3A, CD99, FADS1, FKBP9P1, SHFL, RTL8A, GLTPD2, SYNPO2, OS9, PCDH15, TOM1L1,
MARVELD1, WEE1, PLCD3, FMO2, ECT2, GNG12, TBX2, PAPOLA, DOCK6, PRIMA1, KPNB1, NCR2, COL3A1, ELP3, FRMD3, AGTPBP1, AMIGO2, FARSB, RAB10, SLC22A4, VWA5A, STARD8, TAP1, TXNL1, GOLPH3L,
CDH6, MTTP, DNTTIP2, SSC4D, SLC5A4, CD274, TEX26, SLC29A3, CFI, SYTL3, TRIM14, FAM86C1P, SDCBP, NFE2L1, PCBD1, ACLY, AKR1C3, DDX6, CD44, ITPRIPL2, PTGER1, RUSC1-AS1, LOC100130331, CEACAM16, MTARC1,
IFIH1, OSBPL10, SGPP1, ME1, SLC17A5, CCL5, PHYHD1, SLC5A3, IFI27L1, SDCBP2, UBFD1, MYOM1, MAP6, MEAK7, DPH3, CRCT1, SAMD9, ATL1, ZNF683, DIRC1, LOC100129034, NUDT10, TUBB3, ECE2, ACOX2,
CNGA3, TENM3, KNCN, YIF1B, PCYOX1L, PLSCR4, MAPRE3, NUPR1, MOV10, CAVIN3, CYP2U1, USP24, EMB, P2RY6, ITGB4, DHRS2, UPRT, CLDN12, WDR1, KLB, CCNA1, CENPE, OR2H2, TMEM44, DSC2,
KIAA1191, KCTD20, BLOC1S5, TCN2, H2AC20, SMIM29, COL22A1, SUGT1, FAM161B, TPRG1L, PARP8, TP53BP1, FNDC10, ESYT2, CDRT4, SMIM10L2B, RAB22A, MPO, SYNRG, VPS35, MAFK, MAFF, GCH1, FSD1L, GSTM2,
CMPK2, ZFHX4, PARD6G, ZBTB42, IGF1R, GBE1, GBP2, CEP83-DT, LAMA1, OSTCP2, ZNF646, TBC1D19, PTPN21, QSOX1, PLAA, FNDC9, MLC1, EIF4G2, SMO, SBSPON, LCK, AK4, DMGDH, FAF1, DYNLT3,
RTP4, DMRTC1, KLHDC8B, CYB561, TRAM1, EMILIN1, RAB9B, RFX4, CD2, RABAC1, SCGB1D1, TMEM87B, GZMA, SMG8, PBDC1, KCNIP4, DPH3P1, UBXN10, NOL3, RALA, MMUT, VCL, PTGFR, ITGA7, TRIM16,
GLUD2, CCNK, HAUS2, MECOM, KRTAP19-2, RNF217, FBXO2, MAP1B, ST3GAL6, KPNA1, MORF4L2, ARMCX6, LRRC17, DOK1, SPICE1, SUDS3, AVPR1A, PRKAR2A, SSR4P1, NBPF4, LPCAT1, EFL1, TMEM248, ARL17B, TCP11L1,
CXCL8, HERC5, LOC729680, LDHC, WDR19, PRKACA, MIR137HG, SLC22A6, UNC119B, FBXO30, CITED4, INPP5K, ZNF280B, COX6A2, PLEKHM3, CHRM4, FKBP9, LINC00310, ACAT2, MAGEB2, ITGB1, ANKRD17, LINC01249, IFIT5, POLR3G,
GAP43, POLR2C, CSTB, PIK3IP1, LOC645166, IFITM3, ARHGAP42, REXO2, SWSAP1, CDC16, ANTXR1, HGSNAT, RAPH1, CABCOCO1, UBE2Q2, NSUN7, UBR1, SLC25A28, SMIM10L2A, FABP5P3, CCDC80, ARHGAP36, CDC50A, RGS22, FAM181A,
ADH5, DOK4, GAL, PRKACB, SENP5, FAM111A, STMP1, SLC7A4, ACTR1A, SERPINB9, RNF213, EPSTI1, GET1, PTGES3, TNFRSF1A, GSTK1, CRACD, ABHD16B, IQCH, SH3BGRL2, PTBP3, IPO8, CPT1A, LCN1, CHMP1A,
CD63, TKTL1, RESP18, RNF135, NXF2, YWHAZ, MMEL1, TMEM176A, DTNA, HCFC1R1, OSBPL8, COL14A1, PIF1, FGF13, LORICRIN, SGSH, NRG1, C1RL, SPRYD4, KCNE1, CENPW, OTOF, SLC43A2, ATP2B4, EBP,
JPT1, CERT1, FAM181B, HSD17B7, SALL3, RFX2, GLRX3, ATP6V0E1, RAP1B, SWT1, MMP14, PDLIM5, CD55, FLJ38379, PRMT2, WASHC2C, SCARNA17, ZNF846, GARIN1A, ISOC2, SPTLC1, DDAH2, FTO, TMEM201, BAG3,
CHRNA4, RASGEF1A, SEC31A, CD3G, AMFR, BCL2, UBR2, CAMLG, LPAR3, SYT17, ERCC6, NOTCH4, SARDH, CAST, PPIL1, TUBB4B, SSUH2, PRR13P3, CEACAM1, FBXO42, PGRMC1, CFAP126, RASL12, TERF2IP, GUCY1B1,
IFT140, HOXD8, ZKSCAN2, TUBBP6, PLAAT4, PON3, PCED1B, LNPK, TRAM2-AS1, SERPINB9P1, MRPS6, SMAD5-AS1, TRPC5, FSIP1, SLC10A4, MALL, GDI1, TAL2, RAB3B, VEGFA, OR8B3, ACOT13, SSX2B, KCNJ4, GSTM2P1,
PFKP, GNS, MRPL45P2, TEAD1, RPH3AL, ENTREP1, DRG2, TPGS2, SNX16, OSMR, SNRPD3, FBXW8, AMOTL1, ACHE, VWA5B1, SNX10, LINC00339, BBOX1, PSMB4, CBFB, GALR1, LDLRAD2, PAXIP1-AS2, TXN, NEIL2,
XPOT, SAP30BP, PPIP5K2, MCUB, ENY2, GBP5, NABP1, SUMF2, WDR36, TMEM231, GYG2, CCDC28A, ARPC5, BBS4, PNP, UBA7, FLVCR1, OAS1, NFATC1, INKA1, DDA1, THEM4, NOTUM, EXOC1, FAIM,
SAPCD1, FRMPD3, PPP1R10, RRP7A, DNALI1, OPTN, TM9SF1, CGNL1, HOXA7, EME2, FYN, FAM13B, ACSL4, PLEKHA4, RUNDC3B, ECRG4, SDC3, PITPNC1, OLIG3, DNAJB9, ERLEC1, TNIP1, H1-1, ZNF518B, CDC25A,
COMTD1, SLC25A51, TMEM108, DLEC1, FSTL3, TAF1A, LOC732272, ABHD11, LOC100130811, CCDC127, GZMH, CYB5R1, PDIA5, PRDM5, MASP1, RAB2B, LOC100240734, GOLM1, RBMS3, GRM7, CARM1, SPIN4, GGTLC1, GXYLT1, TMEM196,
AVL9, GNA12, SPACA3, SERPINB1, CFAP119, VPS8, ISM1, DLG5, GABRG2, LRRC8A, POFUT2, IFITM2, TSPAN33, GBP1, GDAP2, DAP3, PACRG, RHBDD2, AP3S2, GSK3B, GHDC, CMIP, RAB2A, AFDN-DT, RNASE4,
PLEKHG4B, ZNF280A, NPHP1, TMEM176B, TMEM126B, SPECC1L, PAK2, ABHD4, ANO10, PTPRG, ANKFN1, WDR35, STX17-AS1, MAPRE1, C19orf44, INPP5D, RAB21, CFAP90, AKT1S1, TIMP2, NXF5, TLN1, TTBK2, SPTAN1, CSNK1D,
C19orf12, OC90, TRIM22, MCC, NAGA, CAB39, FAM3B, S100A2, ODAD2, RP2, NGRN, SERPINB6, TMPRSS12, JRKL, HLA-C, APOBEC3D, TSPAN19, VTI1A, HLA-DQA1, SQLE, IFITM1, LAMA4, STIMATE, DYSF, FAM133A,
ACSS2, SARAF, OGFOD1, ZBED10P, VANGL1, UBE2J1, TSPAN6, DPYSL5, CCDC102A, FAM120AOS, FLT3LG, CAPN1, SANBR, FAM86B1, KCTD7, PDCD4-AS1, CMTM3, CIMIP2A, MYBPC2, FHL1, B3GALT4, NUDT21, CD109, LOC728024, RAB7A,
ATP13A2, DDC, HMGA2, SLC26A11, NCAM1, ADGRD1, IL15RA, KIAA0319, DIRAS3, SKP1, IL37, AHNAK, ARHGEF17, MAD1L1, DCTN4, HSP90AB1, COL1A1, ABLIM3, ARL1, GMPR, NLRP11, SCAPER, LINC01114, TRIM27, KCNMB1,
PPP1R27, TEX9, STX17, FAM117B, FBXL13, MAFG, MSH5, RASA1, PSMD9, ALKBH6, ELOVL5, CFAP300, SUSD1, TMEM17, OR4A15, MAGEL2, RRAGC, LAPTM4A, NEDD4, CNOT11, MFSD1, BCO2, GRK6, MIER2, DGKK,
NT5C2, HSD17B12, HSPA5, INSIG1, CD5, CSE1L, ACTR3, CABYR, SDHAF3, LOC100131532, TP53I3, ZNF512, MAN1B1, CBX5, QNG1, SPACA9, KPNA2, GRP, LRRC55, NIPSNAP3B, PARM1, OR51A7, PSMD5, KLHL12, ITSN2,
VPS39, SMARCA1, TMBIM6, CACNA2D2, TSC22D2, RSPH14, CKAP4, PLCD1, TBC1D13, UFD1, SLC15A3, XRCC5, PRKAA1, LOC642852, ALDH1L2, CAPZB, AGPAT1, HCP5, NF1, ITPR2, CCDC163, ARID1A, MXRA7, IL13RA2, UGT1A9,
KCNN3, ANKRD22, HUS1, CIB2, RPE65, UBQLN1, C7, NICOL1, GLRA1, CHI3L2, SLC39A12-AS1, DCUN1D5, C3orf70, ABRAXAS1, PCDH18, SLC18A2, OR2T33, PEG3, WWTR1, HSF1, TOR1AIP2, DNAAF4, PRXL2A, FAM135B, EIF5A,
CCDC32, GSTM4, PDIA3, AFDN, GIMAP2, CDC37, HBZ, MAP9, EPHX2, KCNE2, ARHGEF19, CYLD, CCDC92, SRL, TCTN1, IKBIP, IFT54, PSME1, TMX4, RAB3D, GSTM1, PLOD1, OLFM2, LRP4, CENPL,
NEFL, ANG, BORCS6, HSD17B7P2, ZNRD2, FABP1, TMEM234, SERPINB8, ONECUT2, SLC22A25, PFN4, ADGRF1, DPY30, ZBED1, FABP3, ACOT9, STAT5B, TLR6, PGPEP1, HS3ST3B1, KDM2A, RARRES2, LOC391722, CYP51A1, TRIM61,
TRIM69, TBC1D17, NUDT17, RBM11, POGLUT3, CCR10, UBAP1L, ARHGEF6, KMT5A, HMGCR, GNAZ, PLP2, B3GALT6, CCDC166, ANO5, LCP1, SCAF1, TUSC1, PAPPA, MID2, CREM, PNOC, CPEB2, MPHOSPH10, ARHGAP12,
PKM, SLC29A4, PCYOX1, PSKH1, HSP90AA1, CDKN1A, CASC2, IGHG2, MLEC, TTC36, MINPP1, GPR75, GNG5, KRTAP17-1, NID1, DMRT1, LDOC1, DNAH3, DNAJA4, FARP1, BEX1, PINLYP, TTTY13, LINC02907, ST8SIA4,
ZSWIM5, SMIM14, HSPA4, PAPOLG, BTN2A3P, DRAM1, LINC01590, ASNSD1, TDRKH, FABP5, DCLK2, CCDC184, ANXA5, EGF, RNPS1P1, CLINT1, OGDH, RBM43, DCC, HHIPL1, EXOC4, BIRC2, MAP1LC3B, HEBP2, SUPT20H,
ATXN10, LYPD1, PRSS23, TBL1X

Genes (216):
SLC6A8 TIAL1 BMI1 ZNF689 PROX1 C1orf159 GAS5 SDCCAG8 SURF2 PIGB IGF1 TNNT1 SLC25A5 ABHD6 SLC25A5P1 NACA2 MYSM1 UQCRC2 RPL26 SEPTIN7P9 PDHX LAGE3P1 AMMECR1 CNOT8 PLCL2
EIF3LP3 TSLIG1 MYNN UQCC4 MMACHC AZGP1 DHX29 COX7A2 NACA FXYD4 NDUFAF5 HNRNPH1 GTF2H1 LOC148430 C7orf57 C6orf120 RMDN3 NUCLEOLIN ANP32A GAS7 SFXN4 SCHIP1 GDPD1 SAP30 TIMM9
MAGOHB PRKRA MRPS24 DNAJC25 PTP4A2 MRPL43 SMNDC1 MYLIP RPAIN RPL29P2 MPLKIP NDUFS3 ERGIC2 HNRNPDL HAGHL RPL7 RPS2P32 CELA1 ING3 BECN1 ZNF326 MRPL16 HNRNPA3 CHN2 EVPL
LAGE3 LRRC39 PAQR3 UQCRFS1 TAF11 ZNF564 RPL29 MDP1 CADM2 COA3 NDUFV1 PDCD6 IL1RAPL1 SF3B1 SDHB NDUFS2 UBAC1 NOA1 PPIE MFAP3 GGCT PRADC1 OPCML ATP5MJ TOMM7
ZNF793 MPC1 PPARGC1A CYC1 ATP5MC1 COMMD3 NDUFAF1 DECR1 CDKN2C ARMC1 CA11 ATG3 RPL22 MYO16 NDUFS6 PLCXD1 KHDRBS1 NFATC2IP UQCRHP2 RPL21P44 SPEN-AS1 LOC729222 RPL36A SEPTIN7P2 BNIP3L
MRPS18B SNRPA1 RPS23 PMM2 PHPT1 CLMB ATP5MC2 OIP5-AS1 DALRD3 DIRAS1 MPG MCEE COX5A RRS1 SP5 USO1 PSME3IP1 FRMD5 AKAP1 DHRS11 NDUFB9 SULT1A1 ZNF682 RPL36AL ECSIT
PWP2 SEC23B ATP5PO SMUG1 MCCC1 CUL3 COXFA4 ALYREF FBXO45 CIAO2A UGP2 ENOPH1 RPL37A UQCR10 SS18L2 RPL9 ATP5PF MKKS ZNF385D CDC123 RPUSD4 RPL5 GPN3 GEMIN2 SAT2
COX8A HMG20A YEATS4 CDK17 EMC8 CNPY2 DDX46 CELF5 RPS3A USE1 SLC25A5-AS1 SF1 LOC100286946 SUCLG1 GZF1 ZNF281 CEP192 EIF4B NDUFB10 HAPLN1 TDRD6 RFPL3 RPF2 PPP2R3C PPP1CC
GMPS SIRT5 RPS24 ATG4C UQCRH RPL11 RPS21 PWWP2A KLHL8 NDUFA8 CIPC UQCRHL PRDM8 TBC1D2 NDUFC1 NAPEPLD
